E2f1 (E2F transcription factor 1)
Mus musculus, DoRothEA

Confidence scale: A (highest, curated) to E (lowest, predicted from motifs or co-expression)

Confidence A, negative mode of regulation (11):
Pnrc2 Hspa5 Ar Tert Serpine1 Fhit Sp3 Irf3 Mdm2 Vegfa Wwox

Confidence A, positive mode of regulation (296):
Aars1, Abca1, Acsl1, Actr2, Adh6b, Ak3, Alox5ap, Ampd3, Ankrd16, Apaf1, Arhgef17, Arl10, Armc8, Ascc2, Asf1b, Atg10, Atm, Aurka, Axin2, B4galt1, Bcl2, Bdh1, Bhlhe40, Bin1, Birc5,
Blvra, Bmi1, Bmp4, Bnip3, Brca1, Brd2, Casp7, Casr, Cbs, Cbx5, Ccna2, Ccnd1, Ccnd3, Ccne1, Ccne2, Cd2ap, Cd72, Cdan1, Cdc25a, Cdc45, Cdc6, Cdca4, Cdca7, Cdh20, Cdh5,
Cdk1, Cdkn1a, Cdkn1c, Cdkn2c, Cdt1, Celf1, Chka, Clasp2, Cldn23, Cldn5, Cnih4, Coq2, Csrnp3, Ctnnbip1, Ctnnd2, Cul5, Cux1, Dapk2, Dbf4, Dcc, Dclre1c, Ddit4, Dgki, Dhfr, Diras2,
Dnmt1, Dpf2, Dram1, Dtl, Dusp1, Dusp4, Dync1i2, E2f3, E2f6, Ect2, Egf, Egfr, Eif3a, Enpep, Ercc1, Ercc8, Etv4, Eya2, Fam184a, Fanca, Fancd2, Fbxo43, Fbxo5, Fgfr1, Fh1,
Flt1, Foxa2, Foxm1, Galc, Gata3, Gins3, Gmnn, Gnl3, Gpr158, Grik5, H2bc21, Hat1, Hells, Herpud1, Hfe, Hic1, Hivep1, Hmga1, Hmga1b, Hoxb9, Hspd1, Ier3, Ift80, Il12rb1, Il1b,
Iqck, Irf4, Isyna1, Itgal, Jph2, Jun, Kcng4, Kcnj16, Kcnj2, Kcnk10, Kdm4c, Kdr, Kif23, Kif24, Kif2c, Klf10, Krt75, Lingo1, Lmo1, Lyplal1, Map1lc3a, Map2k6, Map3k14, Map3k5, Mapk1,
Mapk8, Mcm10, Mcm5, Mcm6, Mcm7, Mcm8, Mcm9, Mcmdc2, Mcph1, Mefv, Meis1, Memo1, Mipep, Mpped2, Mpst, Mras, Mt1, Muc4, Mxi1, Myb, Mybl2, Myc, Mycn, Myh10, Ncoa3,
Ndc1, Ndufab1, Ndufaf6, Nek4, Nell2, Nlrp5, Nol9, Npat, Ntng2, Oca2, Osr1, Pald1, Pax2, Pcbd2, Pcna, Pcsk6, Pdk4, Pdpn, Pdxk, Peg3, Phldb1, Pigu, Pik3r5, Plaur, Plekhb1,
Plekhf2, Plk1, Plk4, Pola1, Pola2, Pold1, Pole2, Polr3a, Pou2af1, Pparg, Ppp1r13b, Ppp2r2d, Prdm1, Prim2, Prkdc, Ptpro, Rab40c, Racgap1, Rad18, Rad51, Ralgds, Rasgef1b, Rasgrp1, Rassf8, Rb1,
Rbm38, Rela, Rfc2, Rnf128, Rrm1, Rrm2, Rrp1b, Rtn4, Rxrg, Safb, Scarf1, Scn8a, Sephs1, Sez6l2, Siah1a, Siah1b, Skp2, Slc14a2, Slc35f3, Slc35g1, Slc6a19, Slx4, Smarca5, Sntb2, Socs2,
Sp110, Spock1, Sstr1, St13, Stam, Stx11, Suclg1, Syne2, Taf5l, Tbc1d16, Tgfb2, Thbs1, Thoc5, Tk1, Tmbim1, Tmco5a, Tmem132a, Tmem47, Tnfsf11, Top1, Top2a, Tor1b, Trit1, Trp53, Trp53bp2,
Trp73, Trpm2, Txndc15, Tyms, Ubn1, Ubp1, Uhrf1, Ulk1, Utrn, Vcp, Vmp1, Vps35l, Wdr25, Wrap73, Xrcc1, Ybx3, Yme1l1, Zeb1, Zfp292, Zfp654, Zmym2
